Gene set: endothelial cell line
Species: Homo sapiens
Database: Harmonizome dataset TISSUES Text-mining Tissue Protein Expression Evidence Scores
Set type: tissue
Association: protein-tissue associations from automated text-mining of biomedical literature
Measurement: association by text-mining

Genes (1149):
SELE, VCAM1, ICAM1, NOS3, VEGFA, TNF, AKT1, KDR, ATR, CDH5, VWF, FGF2, F3, IL1B, FLT1, FN1, KNG1, PLG, CCL2, EDN1, SERPINE1, PLAT, THBD, SELP, CXCL8,
HBA1, HBA2, MMP2, OLR1, CASP3, COL18A1, ITGA4, ESAM, SEBOX, ANXA5, SOD2, DECR1, JUN, MMP9, NFKBIA, CADM1, IL1A, ANGPT1, NOX4, IL6, MBTPS1, PTGS2, ALB, PLAU, CAV1,
F2R, FGF1, RAC1, RAC3, PROCR, CAT, ITGAM, HMOX1, ANGPT2, MAPK3, ITGAL, TFPI, SRC, HIF1A, BAX, SELL, PCDH8, MAPK8, CD44, TGFB1, CLDN5, ICAM2, PGF, THBS1, ACE,
DNM1, MTOR, CD34, OCLN, TJP1, PXN, NRP1, CXCL12, TP53, SIRT1, DDAH2, PDGFB, KLF2, MMP1, HMGB1, ECE1, TIMP2, TIMP1, STAT3, F8, INS, PPARG, PTGIR, MAEA, APOE,
VCL, MAPK14, SCARB1, MMP14, METAP2, CD36, GJA4, NPR1, MCAM, CD55, GUCY2C, CYBA, PARP1, ATIC, SCARB2, ANXA2, CSF2, TIE1, PPARA, HSP90AA1, PTGS1, PLA2G1B, TLR4, ETS1, ANG,
GCH1, EGR1, ITGB2, CASP9, SERPINC1, GJA1, GPX1, F10, ENG, ATP5PF, ADM, AGER, FGFR1, PTGIS, CDC42, CCND1, GPX4, C5AR1, LDLR, DDAH1, TNFRSF1A, GPX5, CRP, RPS6KB1, CASP8,
ESR1, CXCR2, PSMC6, CALM3, CALM2, CALM1, HMGCR, SDC2, RELA, GLB1, IGF1, CD40LG, VEGFC, NFE2L2, VASP, ST8SIA2, ITGA2B, S1PR1, PF4, ESM1, SELPLG, F12, MPO, EOLA2, IL4,
LPA, CD40, ITGB3, LIPG, P2RY2, CXCL10, GAPDH, ELANE, NOS2, BCL2L1, RAPGEF3, CD59, NOX1, STK11, CDKN1A, SPHK1, F2, COL4A2, F7, CCN2, IKBKB, TXN, HGF, CX3CL1, TSPO,
CD46, DLL4, BEND3, PTPN11, BCL2, JAK2, CD4, HSPA4, EIF2AK3, DNTT, PCLAF, ITGAV, HBEGF, TLR2, PTK2, PLA2G4A, ITGB4, HAS1, MYLK, HSPD1, REL, C1QBP, NPPC, CXCR1, PDE9A,
RNASEH2A, ALPL, STAT1, ADAMTS1, ITGB1, F2RL1, SDC4, LYVE1, ALPG, AGTR1, ROBO4, ALPP, ATF3, TERT, NT5E, ITGA5, CXCL5, TF, CEACAM3, CDK2, BEND5, CXCL16, IRS1, PI3, STX2,
SLC29A1, PROS1, NPPA, PTPN3, IRF1, PIGF, EFNA1, LPL, APOH, FOXO1, HSP90B1, STX1A, CREB1, APOA1, ITGA2, GRB2, HRAS, NR1I2, IFNA1, AKR1B1, EGFR, DNAH8, ID1, NOTCH1, CCL5,
ACTB, LOX, RASGEF1C, PRTN3, COX5A, HPSE, FOS, TBXAS1, INSR, CDK4, MET, CEACAM1, ANPEP, ILK, PTAFR, TFRC, CCN1, BDKRB1, PRCP, ACTG1, PPARD, CDH13, LGALS9, TNFSF15, BIRC5,
CTTN, CRK, METAP1, PDE4A, CX3CR1, FASLG, MMP3, CCL3, BECN1, HDAC9, CXCL1, SLC2A1, FUT7, PRDX5, MANEA, MAP2K1, THSD7A, TFPI2, ESR2, F9, UCP2, SCARF1, SERPINB1, HOXB2, ARF3,
SLC7A1, PDGFA, KLKB1, CALCRL, IGHV3-30, JUP, KRT1, SP1, CREG1, CXCR4, OSM, TNFRSF1B, CXCL3, TGFB2, PTPA, EFNB2, NUCLEOLIN, CTSG, NFKBIB, ABCB1, ACVRL1, TSPAN17, ADAM17, PRDX2, RAC2,
CD151, ANGPT4, SLC25A16, GCHFR, ASS1, RBMS1, CTNND1, COL8A1, EDNRA, PROM1, CAMKK2, ARHGEF12, KNDC1, RHOB, B3GALNT1, ZHX2, PDGFC, CCR2, CYSLTR1, EDN3, HECA, NAMPT, CCL13, RRM1, GATA2,
RB1, TAP1, ZNF580, MMP7, PLEC, STC1, BMP2, RPSA, NOX5, TXNIP, P4HB, COX17, XIAP, ROCK2, KL, CYP2J2, PTEN, LGALS7, PTPRD, CNMD, BSG, PTPN12, UTS2, CCR5, PCNA,
LAMP1, BDKRB2, SOD3, ZC3H12A, ADAMTS13, FLT4, PLCG1, AIFM1, MARK3, CR1, BIRC2, MYLK3, CSN3, PLA2G10, PKN3, RAP2B, F11R, GSTA4, RAB1B, CD58, SAR1A, SERPINF2, NOTCH4, APLNR, FGFR2,
SMAD2, NBPF8, CYSLTR2, EPHB4, ANGPTL4, TXNDC17, GSTA1, ERN1, CEACAM8, TYRO3, ROBO1, RTN4R, CDH2, TAT, SPP1, MDK, ENOX1, ICAM3, TNFRSF6B, PLA2G2A, AAMP, GSTA3, TNFSF10, EML1, ARHGAP35,
TRPC3, PFN1, CA4, COL8A2, GSTA2, IL33, LGALS3, H2AX, IFI16, TYMP, MIR146A, KCNN4, F5, ATF4, CCNB1, LEP, DUSP16, ITGB8, GPR4, DDIT3, ADIPOR1, PPIG, RAMP2, ITGB6, IL3,
PDGFRB, SLC7A2, MIR221, PTK2B, ARHGEF2, KAT5, PTGDS, NFKBIE, IFNB1, MME, NR3C1, PRKD1, ADAM15, TMEM207, IL32, EPHA2, HDAC7, PDZD4, GDF2, RETN, ABCA6, LAMA4, OR10A4, TMSB4X, ITGB7,
AZU1, CCR3, CXCR3, MMP10, IGFBP7, C1S, PROX1, TSPAN15, MAPK11, RNASE4, TSPAN14, TOX2, ENO1, MIF, BMX, SERPINA12, BIRC3, ATG13, DNM2, ZNF83, WTAP, ADCY2, SOCS3, LTA, CSHL1,
TRAF2, SERPINE2, CDK6, CBS, SDHAF2, ENKUR, ATF6, DPP4, STIM1, TAGLN, PAK1, ELAVL1, NR3C2, MIR21, TRAF1, TUBA1A, ADM2, COL4A3, ANXA7, SNX24, CTSB, TEAD4, IL10, MYD88, PLCL1,
EEA1, GBP1, MAP4, THBS2, SMPD2, IL13, IL2, IRAK1, TJP2, CALR, HLA-B, DIABLO, GDF15, ELF4, CXCL2, ZMYND8, ENTPD2, ITGBL1, SERPIND1, TRPC4, CLDN7, TGM2, SOX18, CYP1A1, LRPAP1,
KLK1, FGF16, NRP2, AOC3, CSK, GLRX, CTNNB1, TNC, ABCA1, AKAP12, LPAR2, XDH, TRPC1, CRYZ, MAP1LC3B2, MAPK1, PROC, SRSF4, FYN, BGN, IFI6, CXCL9, FUT6, CAST, NUDT6,
AHR, GSK3B, MIR210, IGFBP3, DOHH, WNT2, PDE5A, NOSTRIN, DUSP1, AGTR2, HEY1, PPIL1, APOA2, TAC1, GHRL, FPR2, UGCG, DCN, RCAN1, AR, TLR3, CCS, SUSD6, ATG5, THPO,
MAN1C1, CXCL11, TPM1, ABCC1, TNFSF4, CD47, RAMP3, CLDN1, CDC42EP1, PRF1, NFKB2, VEGFB, NCKAP5, SERPINA4, PRKCA, ZC3H12C, MAPK7, RAB34, MFGE8, IGF1R, GSR, C1QC, HDAC3, CALCA, H3-7,
SH2B3, PTGES, CCN3, H3-3B, H3-3A, DDOST, PKN1, BDNF, CD80, EGFL6, EPOR, SYK, EDN2, MEOX2, HDGF, PPP1R12A, ACO2, GGTA1P, MADCAM1, MAP2K4, DUSP6, OGT, TRADD, ANTXR1, COLEC12,
CCNE2, IMP3, SEPHS1, MAP1LC3B, FADD, DUSP4, CHGA, ALDH2, AVIL, XBP1, NOS1, JAK1, PPP1CA, EGFL7, TGIF1, TSC22D3, FUT3, CTSA, MAPK9, PPP2CB, AQP1, CCL20, PTS, RPA1, GPER1,
EFNA4, ERBB2, TSPAN33, TRPC5, GSN, GAS6, SNN, GJA5, APOC3, PTPRJ, RAPGEF1, ZNF444, SERPINA5, ARB2A, IRF3, KLF4, RET, ACE2, MMD, MMP13, CD63, ARHGEF15, RAD9B, ANGPTL1, ECE2,
SERPINF1, PCF11, NKIRAS1, CCR4, STX1B, BMPR2, VAV2, CD86, CDKN2A, LTBR, CYBB, EFNB1, PRDX1, PPP1CB, LAP3, ROCK1, CFLAR, SELENOS, CCR8, CD93, CARD17P, NBPF10, CD177, PRPF19, VEGFD,
PHACTR1, TXNRD1, MIR214, TGFBR2, FUT4, JUND, EIF4EBP1, H4C3, H4C2, H4C1, H4C6, H4C5, H4C4, H4C12, H4C11, H4C9, H4C8, CDKN1B, H4C15, ITGA3, H4C14, S1PR3, H4C13, H4C16, EDNRB,
COL4A1, RASA1, RELB, NFAT5, CDC25C, CDH1, SLC29A2, GLP1R, EZR, FLT3, KRT15, CRHR2, ARHGEF1, VASH1, MARVELD2, IL33R, DDA1, SIRT6, NOX3, LGALS1, FGF4, CNGA2, CFL1, ERAP1, KCNJ14,
ABCA10, CLDN12, ABCA8, ABCG2, SECTM1, SLC15A3, SLC38A1, MRPS7, SLC15A4, A4GALT, ABCA5, DYRK3, ABCA2, PLB1, NQO1, PKIA, ABCC4, CLDN3, PIN4, ARPC2, GPS2, APOBEC3A, RTKN, MAP3K10, PDE2A,
MYL11, NR1I3, FICD, AMOTL1, B3GALT4, CLPB, NINJ1, APOBEC3B, NSL1, CPM, SLC22A4, MYL12B, C1QB, ABCC3, CLEC4M, AQP4, FERMT1, ITGA9, TOMM40, TNFAIP8, SLC4A4, BEND2, CNR2, TPM4, TOX,
EFNA3, PINK1, ABCC5, HOXD10, ABCA3, HABP2, EMCN, TERF2IP, RHOBTB1, STXBP3, MAPKAPK2, CPD, AKT1S1, HBG2, PON2, IARS1, FECH, ZKSCAN1, HBB, MIR10B, WEE1, CARD16, SLC37A4, UBXN11, PPP2R2C,
MCL1, CTSV, SYNE3, HLA-E, CHAC1, RHOT1, ZNF23, MARCHF6, CYP2U1, SHC2, MSMO1, KIFBP, ST3GAL1, FABP5, PRSS23, GPR45, DGKE, PFDN4, RAB35, UCP1, ELL, SLC38A5, THOP1, INPP5J, MPZL1,
FIS1, PGAP3, UCN2, HOXD8, HOXD1, GPR55, CROCC, SUCLG2, TCIM, GLO1, NCF4, MIR217, ADAMTS12, KCNJ2, SLC27A1, SERPINA10, SORL1, PRRX1, ELMO1, EIF3E, SSTR3, XAF1, OSGEP, ALCAM, MMACHC,
S100A4, PON3, HSPA14, ARL6IP5, IDO1, DHH, SLC38A2, OR10T2, EPAS1, SGSM3, ATM, HTR2A, S100A10, TXNL1, CLDN16, PTPRB, CIC, MEIS2, RARB, NASP, SLC6A6, RNASE2, ITPR3, HOXD3, PDPN,
HOXD4, HLX, SLC25A20, KCNN3, PDE3B, IL18, ATP2C2, CCN6, DDX46, HNRNPAB, ERVW-1, MAN1A2, CDCA8, ABCC6, PPM1B, DLX4, BTN2A1, DUSP5, ULBP3, KCNG2, WNT3, AGO2, STAB1, AFTPH, MAP3K11,
TRIB3, FARSB, PML, RECK, FBLN7, ZYX, HDAC5, ZNF71, SEPTIN11, TFAM, GCLM, CHST4, KCTD13, THRAP3, ANXA8, HOXC9, TLX1, FARS2, RAB30, EPHB2, PPP6C, ABCD2, TMBIM4, ADORA2B, HEY2,
SRGN, CXCR5, SUCNR1, FRS2, RHOBTB2, SPTA1, BHLHE22, PIGT, SPTAN1, HLA-G, SMO, S100A8, STX3, TNS1, CCR6, OXTR, IHH, EGLN3, ITGA6, FDPS, LEF1, DICER1, SPHK2, SLC5A1, CTLA4,
CDK20, STX4, GLI1, NRCAM, SCNN1A, ARG2, RND1, RPL7A, ECHS1, C1R, AP1AR, ABCG1, GHRHR, P2RY6, RHOD, SGPL1, GET1, NT5C2, RND3, S100A12, NSF, PNPLA2, PON1, FKBP7, FKBP9,
RARS1, S100A9, FKBP6, BTRC, SPOCK1, ARRB2, MAP3K5, SHB, WNT3A, ACTN1, FKBP3, PPP1R14A, WT1, MASP2, RCN1, SIRT3, RHOQ, IKBKG, MARCKS, LAMA1, C1QTNF12, CTF1, AGAP3, FUT9, TPGS2,
GNAQ, MT1G, RFK, CTSD, PTCH1, LPCAT2, FOXO3, PLGLB1, EEF2, ULBP1, SUPT20H, ASL, KLRD1, CYP20A1, RIPK1, LAMB1, LYPLA1, CTSS, STK25, FUT5, FKBP10, CHD4, HLA-DPB1, TGS1, AADACL3,
CYS1, TWIST1, LXN, DHFR, SLC25A4, SPARCL1, RPS2, ARRB1, SRF, UTS2R, FST, THBS3, SAA2, HNRNPD, EPS15, ALDH1A3, CCL11, MSN, STX11, TNFAIP3, SLC1A1, CNN1, IL17A, RRAS2, AVPR2,
ADORA2A, HRG, IRF7, NNAT, SLC7A5, ANXA1, ACTR2, CTSK, INHA, ADAM19, MGP, CCL22, ARG1, NHERF2, GPC1, GAB1, CIITA, CXCL13, IFT27, HLA-DOB, PPBP, FKBP2, ZFP36, CDK5
